Organism: Sus scrofa
Source: Gene Ontology annotations
Aspect: biological process
Evidence codes: IBA biological aspect of ancestor; IEA electronic annotation; ISS sequence or structural similarity

Genes annotated directly (6):
- ALDH9A1 (aldehyde dehydrogenase 9 family member A1): involved in, ISS
- AQP5 (aquaporin 5): involved in, ISS; IEA
- GNMT (glycine N-methyltransferase): involved in, IBA; IEA
- KCNJ2 (potassium inwardly rectifying channel subfamily J member 2): involved in, ISS; IEA
- ME1 (malic enzyme 1): involved in, IEA; ISS
- RYR1 (ryanodine receptor 1): involved in, ISS

Genes annotated directly: involved in, IEA (32):
GLS, CRTC3, DNM1, AQP2, CTH, TRPM7, ITPR1, ACOT13, APPL2, SYCP1, ACACA, ICAM5, VASP, TK1, ALDH1A3, USP16, TRPA1, HSD17B10, TRPM4, THG1L, CRTC1, PKD2L1, SOD2, HCN1, APIP,
ITPR3, CRTC2, TRPM2, SHMT2, GBP5, SAMHD1, ACACB

GO term: protein homotetramerization
The formation of a protein homotetramer, a macromolecular structure consisting of four noncovalently associated identical subunits.
Identifier: GO:0051289
Synonyms: protein homotetramer assembly; protein homotetramer biosynthesis; protein homotetramer biosynthetic process; protein homotetramer formation
Parent terms: is a protein homooligomerization; is a protein tetramerization
